Organism: Gallus gallus
Source: miEAA, miRBase Seed family mature

microRNAs (1):
gga-miR-6684-5p

microRNA set: UUGCUGC
